microRNA set: Ptp4a1
Species: Mus musculus
Database: miEAA, miRTarBase mature

microRNAs (1):
- mmu-miR-669f-3p
